GO term: pyrimidine-specific mismatch base pair DNA N-glycosylase activity
Species: Aspergillus nidulans FGSC A4
Database: Gene Ontology annotations
Description: Catalysis of the removal of mismatched pyrimidine bases in DNA. Enzymes with this activity recognize and remove pyrimidines present in mismatches by cleaving the N-C1' glycosidic bond between the target damaged DNA base and the deoxyribose sugar. The reaction releases a free base and leaves an apyrimidinic (AP) site.
Identifier: GO:0008263
Synonyms: G/T-mismatch-specific thymine-DNA glycosylase activity
Parent terms: is a mismatch base pair DNA N-glycosylase activity
Aspect: molecular function
Evidence codes: IBA biological aspect of ancestor

Genes annotated directly (1):
- ANIA_05479 (mismatch-specific DNA-glycosylase): enables, IBA
